Organism: Homo sapiens
Source: miEAA, miRTarBase mature

microRNAs (3):
- hsa-miR-181d-5p
- hsa-miR-192-5p
- hsa-miR-215-5p

microRNA set: FAM241B
